# Diphenylpyraline H1-Antihistamine Action

Organism: Rattus norvegicus
Source: PathWhiz, Enrichment Map gene sets
Note: members projected from human orthologs

Genes (7):
- Gnaq (G protein subunit alpha q)
- Nfkb1 (nuclear factor kappa B subunit 1)
- Plcb1 (phospholipase C beta 1)
- Itpr1 (inositol 1,4,5-trisphosphate receptor, type 1)
- Gnb1 (G protein subunit beta 1)
- Prkcb (protein kinase C, beta)
- Hrh1 (histamine receptor H 1)

Identifier: PW059841
